Murine polyomavirus strain BG: curated Gene Ontology annotations
Source: UniProt-GOA
Evidence codes: ISS sequence or structural similarity

host cell nucleus (cellular component, GO:0042025)
- P0DOJ4 (Large T antigen): located in, ISS

3'-5' DNA helicase activity (molecular function, GO:0043138)
- P0DOJ4: enables, ISS

ATP hydrolysis activity (molecular function, GO:0016887)
- P0DOJ4: enables, ISS
